Organism: Homo sapiens
Source: ChEA3 tissue library, fibroblast
Content: genes co-expressed with the factor in samples of this tissue

Co-expressed genes (300):
INKA2, PABIR3, H2AZP3, HAVCR2, LCTL, GCNA, GAL3ST1, RP11-6J24.3, RP11-753C18.8, RP11-488C13.1, CHST9, YPEL1, CTXND1, AIPL1, HDAC6, RABL2B, KCNJ11, RTP1, CBX4, CH507-9B2.9, GNL2, HSFY2, GRAMD4P3, DDX51, RP11-176H8.3,
CHCHD5, RP11-483G21.3, RPL26P37, KARS1P3, MRPL49P1, KDM2B, ZNF611, SPATA31A7, SHE, ART3, RP13-104F24.3, KRTAP9-6, NCKAP5, HCAR1, IMP4, LAT2, MTF1, TRIM63, SLC13A1, RP11-162A23.5, GPRASP3, RP11-451M19.2, AC016582.2, PACSIN3, AACS,
PRSS27, ZNF962P, KCTD18, AC009967.3, RP11-77H9.1, VPS33B, CCDC62, TREML2, CACNB3, TNFRSF13B, HTR7P1, AP000347.2, MSH5, TMPRSS3, ZNF554, TSEN54, GINS4, RPL21P106, OSGEP, ZNF148, SAC3D1, BCL2L14, AC136616.1, KHDC1, ZNF431,
PDILT, MYO18A, LRRC25, STX7, C2orf15, RP11-796G6.1, ELOCP33, RPL24P2, SLC35G5, ASB11, SIRPB2, KLHL35, ZNF347, RPAIN, DIPK2B, HBG2, PANO1, FRMPD1, SLC35A3, FBXL8, RP11-731J8.1, CA1, ALDH2, ZNF763, PAQR6,
ARHGAP33, NWD1, AUNIP, MS4A7, BCLAF3, EBPL, CTD-2542C24.2, THNSL1, WFDC8, PTPN3, VKORC1L1, ZNF724, KLHL25, TMEM44, HSPD1P6, OAZ2, CREG2, FRG2, RP11-566K19.12, IAPP, MPV17L, CLDN16, ACBD7, DNAJC5G, FKBP2,
NPAT, RPL21P126, GRIK1, BCL2L11, TERF1P5, POLR2J2, NIPAL1, AC016712.1, PCDH12, UGT2B11, CD96, LRRC37A17P, RPL15P2, RBM20, RP11-209M4.1, CASQ2, NOM1, ZNF70, NMUR1, CDK19, HAP1, GP5, CMBL, HMGB1P39, P3H4,
RPS23P6, ACAP1, RDH13, SVOP, ARID3B, LY6G5B, RANBP3, RP11-270M14.1, SLAMF6, MUC21, PSTPIP2, ZCCHC9, CLN3, HCN1, F2RL3, CCDC198, CTC-559E9.6, CCDC38, GP1BB, E2F3P2, CYP1A2, MKRN2OS, AC025335.1, AC005154.7, AC092933.4,
CYTH4, RPL29P25, EXOC3L2, BST1, TTLL2, ODAPH, MOCOS, USP13, VRK3, DDX12P, GTF3C4, ZNF275, NCOR1, DDB2, AGBL4, DCDC1, PIP5K1B, MPIG6B, ZNF283, ZNF101, AC022210.2, ACP7, USP9YP3, SLC25A16, SLC6A16,
NAIF1, RETREG2, ZNF8, LIX1, CMC4, NT5DC3, UBXN11, AC005752.10, DENND5B, FTLP3, IMMP1L, NLRX1, ENPP3, RNF125, DDX43, GRHL1, AC110926.4, KIF17, KCNG4, RP11-492M23.2, LHFPL5, LRRN2, LRRC57, MAEL, CYP4F3,
TMPRSS12, RP11-382D8.5, G6PC2, LNX2, CASP9, RP11-234A1.1, PDXP, NOTO, AP1S3, APOBEC3A, RPL32P3, MINDY2, HOGA1, RP11-305B6.1, RP1-228H13.1, BOLL, UGT1A1, MLIP, CDC42EP2, PAAF1, SPOP, PRELID3A, CEP126, SLC30A8, INAVA,
LRTM2, PKD1L2, PDSS2, ALG9, TBC1D30, FOXRED2, PSMD10P2, ACTR1A, IVD, DDO, GPS2, CRLF2, MRPL48, PRORSD1P, ACADL, ESYT3, RRAS, AQP6, SIX3, RAB42, MORN1, BRI3BP, ZNF599, JMJD7-PLA2G4B, STAP2,
BEND7, GALNT6, CATSPERG, PRND, KANSL1L, CDC20B, MLKL, FDXACB1, VSIG1, DISP2, RPL21P119, MSL1, RILPL1, RP11-820K3.3, EXOC8, ORAI2, IFI30, LYZ, FUT2, PDZD7, CLCN3P1, KLHL6, ZNRF1, SPATA31C1, ZNF764

Transcription factor: ZNF660 (zinc finger protein 660)
